Relations of Saccharomyces cerevisiae VPS8 in curated interaction databases, through Pathway Commons

VPS8 interacts with CCR4 (BioGRID) [PMID 29158339]; CCT5 (IntAct) [PMID 19536198]; CHC1 (IntAct) [PMID 11805837]; SSA1 (IntAct) [PMID 16429126, 19536198]; SSA2 (IntAct) [PMID 16429126]; VPS16 (IntAct/BioGRID) [PMID 11805826, 15047864, 16429126, 20604902, 23417307, 23840658]; VPS41 (IntAct) [PMID 16429126].
VPS8 is in a complex with VPS16 (IntAct) [PMID 14681455, 19272020].